# MCF7

Organism: Homo sapiens
Source: Harmonizome dataset Sanger Dependency Map Cancer Cell Line Proteomics
Set type: cell line
Association: gene-cell line associations by differential expression of genes across cell lines
Measurement: protein expression by mass spectrometry

cell line derived from Breast Carcinoma Metastasis (Cell Model Passports, SIDM00148)

Higher abundance (99):
AFTPH ALDH6A1 ARMC8 ATAD2 BAG3 CA2 CBX3 CCDC22 CHCHD1 CLASP2 CLPB CLPX CMC2 CNNM4 COQ7 COX5A COX5B COX6C COX7C CUX1 CXorf38 DHTKD1 DLD DPY30 EBAG9
ECHS1 FAM193B FTL GADD45GIP1 GATA3 GCDH GCSH HAX1 HMGN1 HNRNPAB HSCB HSPB8 IGHG3 ISOC2 JAM3 KRT75 KRT79 LAMA3 LOC105369341 MAGEA4 MDH2 MMAB MRPL1 MRPL11 MRPL30
MRPL40 MRPL48 MRPS11 MRPS18C MRPS23 MRPS28 MRPS31 MSRB2 NDUFAB1 NDUFB7 NUDT8 PAM16 PDF PET100 PHC3 PMPCB PPDPF PSMB8 PUM3 REEP5 RMDN1 RPRD2 RPS6KB1 SACK1B SAMD1
SART1 SCAF11 SLC6A16 SLN SMARCA1 SRRM2 TACO1 TAF6 TCIRG1 TIMM21 TMA7 TMPO TMTC3 TOMM6 TRIM24 TRIM33 TSFM USF2 VMA22 VTI1B WDR70 YME1L1 ZNF598 ZNF687

Lower abundance (100):
- LYPLA2 (lysophospholipase 2)
- POLRMT (RNA polymerase mitochondrial)
- RAB11B (RAB11B, member RAS oncogene family)
- ALAD (aminolevulinate dehydratase)
- SIX1 (SIX homeobox 1)
- MDN1 (midasin AAA ATPase 1)
- KIF3B (kinesin family member 3B)
- ACTA1 (actin alpha 1, skeletal muscle)
- DDX19A (DEAD-box helicase 19A)
- SMAD4 (SMAD family member 4)
- WDR17 (WD repeat domain 17)
- RPL13A (ribosomal protein L13a)
- RPL3 (ribosomal protein L3)
- ASCC2 (activating signal cointegrator 1 complex subunit 2)
- HBS1L (HBS1 like translational GTPase)
- ABCB10 (ATP binding cassette subfamily B member 10)
- BROX (BRO1 domain and CAAX motif containing)
- TPRKB (TP53RK binding protein)
- SEC24C (SEC24 homolog C, COPII component)
- SZRD1 (SUZ RNA binding domain containing 1)
- ASB6 (ankyrin repeat and SOCS box containing 6)
- GET4 (guided entry of tail-anchored proteins factor 4)
- ABT1 (activator of basal transcription 1)
- ROCK1 (Rho associated coiled-coil containing protein kinase 1)
- KCMF1 (potassium channel modulatory factor 1)
- SCAND3 (SCAN domain containing 3)
- NR1I3 (nuclear receptor subfamily 1 group I member 3)
- ROCK2 (Rho associated coiled-coil containing protein kinase 2)
- ATP6V0A2 (ATPase H+ transporting V0 subunit a2)
- TPP2 (tripeptidyl peptidase 2)
- LRRFIP2 (LRR binding FLII interacting protein 2)
- RAB3GAP2 (RAB3 GTPase activating non-catalytic protein subunit 2)
- MYL6 (myosin light chain 6)
- RPS6KA1 (ribosomal protein S6 kinase A1)
- NSFL1C (NSFL1 cofactor)
- PUM1 (pumilio RNA binding family member 1)
- YKT6 (YKT6 vesicular SNARE protein)
- MTMR12 (myotubularin related protein 12)
- CRTAP (cartilage associated protein)
- LRRC57 (leucine rich repeat containing 57)
- TP53RK (TP53 regulating kinase)
- HLA-C (major histocompatibility complex, class I, C)
- SMS (spermine synthase)
- RPS6KA3 (ribosomal protein S6 kinase A3)
- CDS2 (CDP-diacylglycerol synthase 2)
- HMGCS1 (3-hydroxy-3-methylglutaryl-CoA synthase 1)
- BAP1 (BRCA1 associated deubiquitinase 1)
- PIP5K1C (phosphatidylinositol-4-phosphate 5-kinase type 1 gamma)
- AP3S1 (adaptor related protein complex 3 subunit sigma 1)
- EIF2B1 (eukaryotic translation initiation factor 2B subunit alpha)
- FLJ31662
- CORO7 (coronin 7)
- XPNPEP1 (X-prolyl aminopeptidase 1)
- RPS24 (ribosomal protein S24)
- JMJD6 (jumonji domain containing 6, arginine demethylase and lysine hydroxylase)
- CNST (consortin, connexin sorting protein)
- LOC100129924
- MPZL1 (myelin protein zero like 1)
- POMT2 (protein O-mannosyltransferase 2)
- SLK (STE20 like kinase)
- MYH9 (myosin heavy chain 9)
- TSPAN3 (tetraspanin 3)
- BLM (BLM RecQ like helicase)
- KCTD5 (potassium channel tetramerization domain containing 5)
- CHMP4A (charged multivesicular body protein 4A)
- IFT88 (intraflagellar transport 88)
- SIRT6 (sirtuin 6)
- EIF4G3 (eukaryotic translation initiation factor 4 gamma 3)
- LOC105371474
- AKR1A1 (aldo-keto reductase family 1 member A1)
- PDLIM5 (PDZ and LIM domain 5)
- RETSAT (retinol saturase)
- PDE6D (phosphodiesterase 6D)
- PIK3R2 (phosphoinositide-3-kinase regulatory subunit 2)
- CSNK2A2 (casein kinase 2 alpha 2)
- EIF4G2 (eukaryotic translation initiation factor 4 gamma 2)
- MED14 (mediator complex subunit 14)
- FAM117B (family with sequence similarity 117 member B)
- LDHB (lactate dehydrogenase B)
- IGF2BP1 (insulin like growth factor 2 mRNA binding protein 1)
- LRRK1 (leucine rich repeat kinase 1)
- HLA-A (major histocompatibility complex, class I, A)
- HK2 (hexokinase 2)
- GPR179 (G protein-coupled receptor 179)
- DIS3 (DIS3 exosome endoribonuclease and 3'-5' exoribonuclease)
- EEF1E1 (eukaryotic translation elongation factor 1 epsilon 1)
- ASXL2 (ASXL transcriptional regulator 2)
- IPO7 (importin 7)
- UROD (uroporphyrinogen decarboxylase)
- NPC2 (NPC intracellular cholesterol transporter 2)
- UBA52 (ubiquitin A-52 residue ribosomal protein fusion product 1)
- VPS33B (VPS33B late endosome and lysosome associated)
- GNL3L (G protein nucleolar 3 like)
- PNPO (pyridoxamine 5'-phosphate oxidase)
- MKRN2 (makorin ring finger protein 2)
- ACAP2 (ArfGAP with coiled-coil, ankyrin repeat and PH domains 2)
- PSMD12 (proteasome 26S subunit, non-ATPase 12)
- FAM107B (family with sequence similarity 107 member B)
- PHLDB1 (pleckstrin homology like domain family B member 1)
- PSAT1 (phosphoserine aminotransferase 1)

Link: https://cellmodelpassports.sanger.ac.uk/passports/SIDM00148
